RSC-type complex
Xenopus laevis, Gene Ontology annotations

A SWI/SNF-type complex that contains a bromodomain containing-protein, such as yeast Rsc1 or Rsc4 or mammalian PB1/BAF180. The RSC complex is generally recruited to RNA polymerase III promoters and is specifically recruited to RNA polymerase II promoters by transcriptional activators and repressors; it is also involved in non-homologous end joining.

Identifier: GO:0016586
Synonyms: PBAF complex; Polybromo- and BAF containing complex; SWI/SNF complex B
Parent terms: is a SWI/SNF superfamily-type complex
Aspect: cellular component
Evidence codes: IEA electronic annotation

Genes annotated directly (1):
- smarca2.L (SWI/SNF related BAF chromatin remodeling complex subunit ATPase 2 L homeolog): part of, IEA
